Organism: Mus musculus (genes given as human orthologs)
Source: Harmonizome dataset JASPAR Predicted Mouse Transcription Factor Targets 2025
Set type: transcription factor
Association: target gene-transcription factor associations predicted using known transcription factor binding site motifs
Measurement: association by computational motif search

Genes (2500):
SPIN2B, SYCP3, VN1R5, PRAMEF7, PRL, OR8K3, OR5P2, ZNF34, OR4C15, CLDN34, OR4B1, OR4C6, TAS2R14, FBXW12, RBMY1D, KCNK15, PLEKHG1, H2AL3, SH3BP2, UBASH3A, CWC22, OR5B3, MRGPRX1, OR4A16, IFNA7,
HILPDA, SSX4B, ALYREF, OR14C36, MSANTD5, OR7G2, KDM5D, OR8G5, OR2AG2, OR7E24, NSUN7, GBP6, PRSS2, AADACL4, OR4C46, DEFA6, MBOAT1, CSTA, PYCR3, SIRPB1, SPOP, HSD3B1, OR10A3, EIF1AY, ITGAL,
PKLR, COLGALT2, MCM10, SERPINA3, OR2H1, OR5H15, KLRC1, OR7G1, ADAM20, KRTAP4-3, TAS2R10, OR14A2, SERPINB9, OR10AG1, SULT2A1, OR10G9, OR2T5, MPEG1, TECTA, FSTL4, OR5AN1, CYP4F12, OR7A17, MGST1, SLCO1A2,
SLC30A2, OR6C6, GULP1, OR10Q1, OR5T2, TAS2R13, OR2D2, PLSCR1, SENP2, SLC30A3, KRTAP10-11, PCDHB5, OR5K2, OR7D4, ZNF724, OAS1, OR5M9, CIMAP2, ZNF429, OLFML2A, TRIM5, KHDC1L, LY6S, LPA, OR9I1,
GZMB, MRPS17, RIPOR3, CHIA, MNDA, CYP3A5, KRTAP4-5, MAGEA10, ANG, KRTAP13-3, ZNF845, AOC1, OR10S1, H2AB2, DSG1, AARS1, VN1R4, OR4C16, OR2Y1, CFAP144, OR2L13, KLRB1, OR5K3, OR4X2, OR1B1,
RNASE3, MRLN, OR8H3, OR3A1, PTPRQ, KITLG, LITAF, VXN, POTEA, PCDHA4, OR8D2, CMSS1, MMP1, OR2AJ1, SF3B2, OR10A2, OR2W1, GHR, OR2A14, SND1, RDH16, OR5AC2, ARID5B, CCNB3, CES1,
FNDC7, PRR23B, CBX7, RHBDD2, CAPZA1, SLC25A36, TGIF2LY, NLRP4, OR5D3, OR10AD1, CLEC4C, OR7G3, OR4K15, VWA5A, SLFN11, OR52N2, CD300LF, ERVFRD-1, OR6C76, BCL2A1, OR6A2, OR1N1, PASD1, OR4F17, OR8B3,
OR5D18, OR8A1, CMC4, FYN, SERPINB1, OR4E1, OPCML, SCTR, OR8B12, RCAN2, ABCC2, SLC38A1, PHF11, OR51M1, PTRH2, TAAR8, OR5L1, C3AR1, PAQR5, TCL1B, IL20, TUBA3C, BRINP3, MSANTD4, PCDHB7,
SERPINB6, CLEC1B, DHRS2, ITIH2, NOL6, S100A9, OR6C1, SERPINB3, MS4A6A, KLHL6, ZNF780A, GIPR, UBR3, DNAH7, BCLAF3, GLYAT, LILRB5, OR6C70, H4C15, WDR24, PDS5B, UGT2A1, ABCA6, OR11H7, PMEL,
TAS2R46, OR10W1, PRDX5, SPINK9, OR2AK2, SEMG2, PKIB, APOL3, KLK1, IDI2, CES2, CCL21, OR2A1, FPR2, GSTM1, OR5P3, MC2R, IZUMO4, MOB3A, CLEC10A, LRTM3, OR5D14, ZNF358, TTLL9, CDKL5,
CST3, CD55, VTN, SLCO6A1, PLN, KLK6, PCDHA8, RSPH4A, FGF10, EPYC, NLRP10, ADGRF3, AIM2, SPAM1, OR5B12, USP32, MTTP, STAT5B, OR9K2, CRB1, PRPSAP2, SERPINC1, E2F2, GSDMC, MSRB2,
BCHE, TBX22, AKR1B10, PPT1, CLEC2D, ATP6V1G3, OR8D1, ATP6V0A2, CRISP3, GRIK5, SLC26A3, CUEDC1, TCEAL6, STK4, SLC22A9, CYLC1, PCDHB4, ZNF775, CCNT1, MRPL11, ARMCX1, OR5M1, DEFB132, ZNF892, ZNF260,
CHL1, OR56B4, KCNK10, SRP54, PATE3, FN1, CNGB3, ACER3, CD40LG, OR52E6, ACOT1, ISCA1, H2AP, DYNLT5, DPP8, GPRC6A, OR4C45, HBA2, PAK1IP1, HAVCR1, PSME3, SUPT20HL2, RPGRIP1, PPP1R2B, SHCBP1,
MCM3, CALHM4, ALG1, GIMAP5, SIRT1, UPK1B, PCDHB16, KRTAP4-1, PNKD, ZNF711, OR5K4, EIF4A3, DEGS1, PROX1, CASP12, OR52A5, SLC9A7, CTAG1B, CES3, MAPK1IP1L, CCDC3, UGT3A2, RXFP1, ARF5, HBQ1,
OR10H3, ST8SIA3, FAM151B, ATP10D, IDNK, CCL27, TRIM6-TRIM34, GIMAP6, PCDHGB4, CARD11, BRCC3, REG1B, ARX, WDR18, CREBZF, TMEM62, LHX6, TGFB3, OR5A1, VIT, MMP3, RIMBP2, NANOS2, ALDOB, ADM2,
LCE5A, TENT5D, RAPSN, GPX8, DNAH12, DSPP, ZNF345, SPMIP11, LZTR1, CD200R1, SPEF2, OR56A4, SCG2, CATIP, PLRG1, FLG2, KGD4, PCDHGA9, TAGLN, ZFHX2, CYP7A1, NTS, OR5AL1, TOX4, OR51F1,
PIGH, SEPTIN3, OR4S2, ATP13A5, DIDO1, ZNF233, ANXA1, OR4D10, TNFRSF10D, DUSP10, ZNF282, ADGRG6, CD207, SLC17A3, CSNK1G1, TRIP4, CTPS2, ZNF83, ATF7IP, GARIN1A, RBMXL3, GCLC, MMUT, OR5V1, TYMS,
RPLP2, ZFP42, IPCEF1, NLRP12, TMEM177, KDELR2, VPS41, GLP2R, COL28A1, CENPA, PCDHGA10, HAO1, IL21, COPS2, BIRC2, FGD1, MEIS1, DUT, GBP2, IGSF8, ZNF436, TXNL1, OR56B1, SPNS3, LMO7,
PCDHA9, HOXD4, HOXD3, SCPEP1, AURKAIP1, WDR59, GRM1, GNB4, KCNH8, PGAP1, ANKRD37, ZNF558, MBD3L1, OR6C75, AGA, OR10H2, TCIM, ANKRA2, PAPPA, ARSJ, HEMGN, FER, PTPN21, TMEM45A, TTC29,
SLC4A7, MRPL13, MRPS10, MICU3, CUL1, KIF4A, APLF, GSX1, PCDHA2, PIK3CG, RERE, COX7A2L, MROH9, SOX6, ALAS2, ACKR1, OR51B6, ANKRD55, RHOD, SEMA6A, GRIPAP1, PCDHGA5, GP2, OGFRL1, ST7L,
LOC107987479, CENPE, MPZ, VDAC2, NIPAL2, TRIM43B, SPAG11A, SUSD1, IFT88, SGCZ, PLEKHM1, BAAT, NLK, TEX13D, OR8B8, IL22, IL22RA2, SELENOP, TEX47, TP53RK, OR2A25, FAM131C, KRT1, MSS51, CCDC57,
HSPE1, PRSS21, EVI5, PHLDB2, LDLR, LRRC71, SPATA31F1, CSNK2A2IP, FUNDC2, SLC4A4, LARP6, CCZ1B, BPNT1, GART, NLRP9, KIF20B, TMOD2, ODAPH, RIC3, RBM33-DT, SLC25A38, POLH, SIKE1, ESR1, GSDMA,
SRPX2, CLEC4D, SYTL2, ATP2A1, GPR65, PCDHGA6, SEMA6D, PLA2G2D, FCRLA, TFAP2D, OR5A2, OR1A2, TLR6, NRL, PCDHGB1, CA8, P4HA2, DMRT1, DUSP21, SMIM10L1, MTIF2, TTC23, MAT2B, FGF14, SMIM10L2B,
SKA3, MRPL57, OR6C2, OR8G3, ORM2, NASP, CLRN1, SRRM2, SULT1C4, NME7, PCDHA5, DKC1, YIPF7, CPA4, OR56A3, GDPD4, KPRP, ASB12, DCUN1D1, LIPH, RPS6KA5, SUCLA2, LIPF, SLC22A14, CD36,
OR4C12, LRRTM4, OR51V1, FAM111A, BCKDHB, IL33R, LRCH2, SLC10A5, OR4D1, PNPLA8, PDSS1, GDNF, RBM8A, TGDS, FAM124A, MMP7, ANGEL1, CNIH4, CCN2, EMC2, UTP25, CELF6, ZMAT3, NLRP1, OR8K5,
CD300C, OR2A12, REC114, BCORL1, SOFU1, KCTD11, DDIT4L, NDEL1, PDGFRA, GSTM2, PRRC1, TXNL4A, PIK3C2G, LIPI, ZNF488, RIMBP3C, ZNF248, EXPH5, SLC25A35, RAD21L1, ARHGEF2, MON1A, PMP22, CDC5L, OR9H1,
STOX1, MYO1D, SLC39A2, OR9G9, BLTP3B, CCNI, SCN8A, ROBO2, PCDH10, OLFM4, TNFRSF18, CLEC6A, MEIS2, OR5B2, PDCD1LG2, OR9A4, PAPPA2, TMEM35A, CHRNB3, MLXIP, PDE6H, PCDHGA8, RAB8A, ARAF, SLC7A11,
RAPGEF5, RPN2, TMEM185A, SLURP1, VWC2, DNAJA4, SERPINB2, PRR32, PFKM, TGM5, E2F6, IQCF6, CLTRN, INPP4A, CALCOCO2, GRM6, DCLRE1C, AMTN, DOT1L, TMOD3, IBSP, MRPS18A, ITGBL1, NDFIP2, PP2D1,
GDF3, MPP3, OR2A5, F13B, GPA33, SLC15A3, YTHDC2, CSN1S1, ENTPD6, ZNF362, GNG3, OR8K1, CFAP206, INSL6, WDR7, UTP14C, TRAPPC13, LIG4, ZFP30, DEFB105B, LNX1, ABHD13, OR52E5, GBP5, SHLD3,
GUCY2C, NPVF, RARB, POM121, CDH23, PSMA2, MRPL32, CFAP65, MBOAT4, FAM9B, COLQ, EPC1, OR2V2, EFCAB7, SOX5, GATA4, PUS10, PLCL2, LRIG3, STAG2, GLRA2, STRADA, RAD18, PYM1, OR5F1,
SH3BP5L, FOXA1, ANKRD23, DUS3L, CCR2, AKNAD1, TESPA1, SVIP, PTGDR2, YIPF1, PNMA6F, RRM1, RAB11A, ARFIP1, FYTTD1, KNL1, SLC17A1, AK1, TMX1, CAND2, PCDHB6, YPEL5, IFT70B, OR4F29, TMBIM4,
LRRIQ3, ZKSCAN4, GLRA3, MOCS1, TMEM26, BBS1, FPGT, CUL9, SLC22A8, CCDC200, ADIPOR2, KRI1, TANK, SLC35B3, TKTL2, CRISP1, RAET1E, PALM2AKAP2, TMBIM1, ENTPD5, GPNMB, PFKFB1, CFHR1, OR5M3, BBOF1,
ABCB1, PCDHA11, OR13A1, ACSM3, SEPSECS, GCM1, RPL38, CYP4F8, SAMSN1, MAPT, CHRNA1, TMEM161A, OR4P4, BMP3, DTHD1, ANTXRL, NPY1R, DNMT1, TIGD2, GTSE1, KERA, GAL3ST3, COX10, NXPE3, SOAT1,
SMPX, BSPH1, PRNP, MMRN1, FGL1, F8, LY6D, GLT8D2, TECRL, PAX2, THRAP3, SPAG17, FOSL2, SERPINI2, MED18, BNIP2, REG4, PIWIL4, TMEM106B, MED4, CLCN7, RNF7, FER1L5, PCDHA3, FZR1,
MINDY4, SLC17A4, KLK12, EVX1, CCDC93, OR10X1, HRNR, SEPTIN6, IL1A, ACKR2, ALG13, PZP, ACAD10, CPSF7, ZCWPW2, UNG, PRPS1L1, FGGY, PSMB8, SLC22A2, IGSF6, WDR43, ADRA1B, GEMIN8, TCF15,
CYB5R1, ATG5, SYP, TMEM215, SSTR5, RAD23B, SLAMF1, SELENOO, LY6L, KRT33A, RIBC1, CYP2A7, TLK2, LRRTM3, ANGPT2, OASL, IL4, SPATA31D4, H2AC4, ADAM8, OXNAD1, IMPG2, TRPC7, PDP2, OR51F2,
POLR1B, OR5M11, AKT2, CXXC4, NTRK3, KIR2DL4, ALPP, DEFB107A, PSMA4, GLMN, HAUS1, PYROXD1, LTV1, ATP5F1A, SIAH1, RANBP3L, BRD8, OR5T3, PPFIBP1, GTF2A1, ADAMTS20, KIF20A, OR2W3, H2BC13, DPEP2NB,
DAPL1, OR4A15, TMC2, KLHL28, PECAM1, KLRK1, FMNL3, PTPRU, EMID1, CEP170B, TOGARAM1, CPLANE2, PDZK1, CD160, SERPINA1, ACYP2, PHACTR1, TCEANC, MPC1L, PCDHB3, PLIN4, NIPSNAP3A, PCDHB13, PRKD2, XPO5,
ACTR2, TPST1, IL1RAPL1, SEMA3A, POU2F3, LELP1, OR6C68, FAM237B, PLGRKT, MGME1, ACSM4, PRRX1, OR5I1, SENP6, SNX5, ILF2, OR10J5, SUMF1, TSPAN6, CTSO, TAAR2, KLRG1, UBL3, MYBPC1, GMPS,
FMO4, DNAAF10, HTR1A, KCTD4, HNF4G, SLC34A2, PFKFB2, TMEM71, MAPKAP1, STPG4, SYSRN, TENM2, PCLO, NUBP2, OR2T1, LINGO4, SMIM31, EXOSC4, OR6B3, OR4A47, EGF, SH2D1B, TCP10L, MRAP, CYTIP,
SPATA31H1, CDADC1, IGIP, PEX26, CCR9, CSTF2T, NAT8, CBX1, OR5C1, CHRNG, OR52N5, UGT1A7, TP63, USP14, UBL4A, TEX36, OR52B2, ASXL2, TAS2R3, DDX60, UBE2L6, AMBP, CPXCR1, MYPN, OR2AP1,
KCNMA1, CALB1, SYNDIG1, CIMIP2C, OCRL, ATG2A, BHMT, PPP1CB, PRTG, WDR1, MRPL4, SLC10A2, MYT1L, QPCT, MYOZ1, PNN, OR52W1, MAP7D3, RAB4A-AS1, COX15, CUTC, ELAPOR2, LPAR2, SLC51A, CSE1L,
EEF1AKMT2, KCNMB3, CHST7, CEP164, LRRC74A, CD226, TAOK3, OR6F1, SNTG2, TINAG, SFMBT2, HCFC1, GID4, KLRD1, AGL, GKAP1, PDPR, DGAT2L6, NOC3L, PLXNA2, MYO1E, ARLN, PATE4, FMOD, SCD,
OR11A1, IKZF2, PCDHGC3, NAALADL1, PIGO, CFTR, ITCH, F8A1, TSNAX-DT, GCNT3, RGS18, MIPOL1, STOML3, CASKIN2, MRPS14, LTO1, OR51I1, COPB1, SERTM1, AIPL1, HMGA1, EBAG9, LDB2, IFT57, ATMIN,
SREBF1, LSM2, FAM167B, PGGHG, POMGNT2, PTPRC, SPMIP2, ZNF623, XPC, AGR2, PFDN2, ARHGAP32, TMPRSS4, KIF13B, CDC37, THEMIS2, SPTSSA, MPP7, CLTA, AMHR2, HIP1R, PLPPR2, LPCAT4, ATRNL1, CT45A10,
SLITRK6, ADRA1A, IL11RA, FLG, SLC25A15, EXD2, DAW1, CMTM6, PTCRA, PPP6R2, OR52H1, RNF216, NVL, CRACR2A, MAGED4, GABRA6, PEX7, APOBEC4, MYO15B, CHCHD2, P2RY14, STON2, KEL, DNAJB1, FAM169A,
OR10D3, CCDC68, GPX1, TECR, EIF4E, PIP4P2, ZNF605, IQCB1, HOOK3, NRBP1, RBP3, KATNA1, PAX4, TSG101, POLR2J3, MT3, KBTBD8, GRINA, PLA2G4C, ATG101, GIMAP4, PPTC7, TSGA13, ADCK5, SDHAF3,
GNB1L, OR52N4, CHRNA6, CLEC4M, KLHL4, UFM1, GYS2, PRSS36, GTF2IRD2B, RPS16, TAS2R60, KDM1B, RILPL2, PCDHGA1, RAD54L2, ALPK3, SPATS2L, KCNJ16, ZFP36, PCDHB9, SLC48A1, CRIPTO3, SLC7A6, CBX6, ZNF672,
CD83, ITIH4, CD209, ZIC1, OR2T7, GPR143, ACOXL, ALDH1A1, CAMK1G, LGI4, BCL7B, TRIM38, DNPH1, CER1, KDF1, TBC1D14, LRTM1, LONRF3, OR51A7, HOXC11, ERFE, KPLCE, TYW2, NEGR1, FATE1,
ESRP1, OR11G2, PPRC1, FERMT1, FBXW9, CORO1A, GABRA3, GTF3C2, OR52P1, TCP11X1, CKLF, PDCD2, CSF3R, B3GNT7, PRLR, RASA4B, MRPL41, MAGEB18, MTRF1L, MRPS33, EOMES, KLHL14, DAB2, HM13, LAIR1,
KIF18A, MMP12, ALG12, METTL15, DHX58, NR1I3, PPIL2, TAGAP, MRFAP1L1, GABRG1, ACTBL2, PQBP1, OR10A4, TIMM17B, MYLK4, CEP128, CCL17, TOMM7, POFUT2, TSHR, DPPA4, IQCK, NCSTN, STXBP5, GZMK,
RSPH14, C1QTNF5, RBM41, COPA, RAB3B, NPY2R, SNRPD2, RMDN1, PRSS58, SLITRK1, EML1, RAB13, OCEL1, HEATR1, IZUMO3, PTTG1, KCNT1, GGA1, DCC, CD24, RETNLB, AQP8, CEACAM18, OR10G6, INPP5B,
MSANTD2, MAFF, NMS, HEXA, PHKG1, SRL, ASDURF, PSMB5, MOB3C, SPATA6, PXMP2, GALR2, PSME2, CASP14, SLX9, GAREM2, ARTN, TRMT112, OR14J1, MS4A8, APOC4, NOX3, OTOGL, IDS, TMEM134,
SLFN12L, R3HCC1L, ZNF296, OR2J2, SRFBP1, TOX, ASB5, DLST, PROX2, CRPPA, CLMP, TMPPE, SERPINA5, GLB1, SLITRK5, LAMP1, PTBP2, SMCO1, TUSC2, PSMC1, CETN3, MCEMP1, BMAL2, TENT5B, LRIF1,
TRMU, TMED4, SCN11A, TPSB2, KCNK1, GALNT5, FAM181A, DDR2, RPL22L1, DMTF1, DEPTOR, STMN2, ELOVL2, SUCLG1, TAFA2, CFAP73, CHCHD6, RBMXL1, ZFYVE19, LANCL2, S100A3, REL, ARHGEF7, SELPLG, FPR1,
PI4K2B, ELOC, OR8U3, SRSF10, MUC13, MAB21L1, OTC, UBQLNL, IL17F, MAP4K5, CNTNAP2, LRRTM2, SLAMF6, SCPPPQ1, KRABD1, ERCC6, PLCD4, EPHA7, SERINC3, RPS6KB2, IFI44, PCDHGB7, SCN3A, CEACAM21, DCAF11,
SGCG, TMC1, SLC39A13, SLCO1B1, OR4F15, SPOCK3, NPHP4, CALCR, GATA1, BEX4, AHRR, ATP10A, NR5A2, CPVL, RGSL1, AP4E1, HOXB1, NDUFA3, SLC5A12, BRK1, PARP9, PRR14L, RYK, RIC8B, DRD3,
MAP2K6, MRPL24, GPR101, F9, MED13, UMOD, MAGEB6, ITK, MTMR7, MTMR6, GZMM, SLC12A1, PPM1M, DDX3Y, ZBTB7C, KBTBD7, CAPZA3, IRGC, TDRD12, DNAJC18, MTFR2, ISX, ANXA9, HEPACAM, DDX59,
BRCA2, FLYWCH2, CCM2L, ZCCHC13, ZNF593OS, N4BP2L1, MOB4, DCX, MOK, SYNPO2, ZEB1, TARS2, POU5F2, TAS2R42, NLRP3, RNF39, CMTR1, RGL2, OR51G1, ATP6V1F, CD96, CD274, MIA, RBM44, TFF2,
CCDC188, CHRNA9, CHERP, ZNF148, PCDHGA7, ERMAP, CMTM3, THSD4, NAPG, OR4C11, PDE3A, UTP15, CELA3A, XDH, IMMT, LDHA, SYCP2, PPP2R5A, LYRM9, AXDND1, ERRFI1, STYX, PHF6, MGST2, SEMA7A,
AHSA1, PRR29, CSNK2A3, MYL6B, FBLN2, KCNJ8, FLYWCH1, FRMD7, LSM14A, C1QTNF1, HTR3B, SPCS2, MYH8, APH1B, OR1S2, ADGRL3, RD3L, ATAD5, LAPTM4A, PAOX, PUM2, NLRP2, FLT4, C6orf89, PHEX,
SEC23A, ANXA10, ABLIM3, FBXO47, NIT2, CDK11A, USP39, USPL1, ASCL4, ZNF346, AGTR2, SECTM1, RHOBTB1, RNF20, PPP2CB, RNF186, IFIT1B, REDIC1, DEFB136, FERMT3, KLHL8, FBXO38, CAV1, OR10G3, NLRP6,
RNF6, TACC2, TUFM, NHP2, SHC3, MYH13, ARHGEF33, PACSIN3, OR52R1, GPR33, PTH1R, SLC67A1, IL12B, FAM117A, XCR1, PMS2, SNRNP25, SNX6, BTN1A1, ENPP7, PPM1D, AIMP2, GBGT1, BTBD6, BCL6,
RBPJL, GP5, ERICH2, TRIM26, FSTL1, MAGEC3, CCL7, CDH9, SNRPN, PGRMC1, PPP2R2D, PRPSAP1, CCDC187, RIMKLB, SCGB1D1, TADA1, RGS17, LRRC49, TBCA, GALM, RTP4, GPT2, SLC28A2, PNRC2, SLC22A13,
KRCC1, SAMD9L, YPEL4, DNAAF11, FCER1A, VWF, RIPPLY2, PTGR1, AASDH, LDAH, A1CF, ADAM22, TRMT10B, PRDM13, TERF2IP, NSMCE2, KLHL30, OR6C3, WASHC5, KARS1, CISH, AADAC, PCDHGB2, KRT16, ZNF692,
SNPH, UBE2U, NYAP2, FOXQ1, SRSF4, CLIP3, HEBP2, GKN1, MS4A5, TMEM126A, RTL8C, CALHM6, CABCOCO1, SMIM30, BCL2L14, PEX11G, TIGAR, SMG5, CACUL1, TMEM39A, TMEM79, TMA16, SCIMP, FAM107B, SLC2A7,
CXCL10, PARVA, CDC42EP3, CDK2AP1, FICD, KMO, IL1RAP, TULP3, ITIH3, PHYKPL, MYCBP, SYT10, PRORP, BRIP1, KCTD18, COQ4, GABRR2, ALDH3B2, PSMB11, OR5AS1, B3GNT6, OR52B6, SHISA2, GUCY2F, M1AP,
DCDC2, GPR158, RNASEH1, CD47, TMCO1, PPP2R2B, TSBP1, BUB1, LCT, PIF1, FRMPD4, NR2F2, RNASE9, ADCYAP1, CLCN1, TAS2R4, ADGRB3, NUTF2, ANO7, NBDY, DNAJB5, POLK, VAMP4, AVPR1A, PPP4R3C,
CRYZL1, DYNLT1, RNF19A, MTG1, GPR141, IFNK, PPARG, OR1I1, LIX1, EXOC3L4, KRTAP3-3, SMIM18, EXTL3, PTPN9, SPINK5, IL5, OR4Q3, KIAA0319L, B4GAT1, DNAJB4, KIZ, NCDN, CPLX2, ZMYND10, IFIH1,
SMIM8, ZDHHC5, PCDHGC4, SGO2, ZNF475, SLC6A20, DYNC2H1, C5, TERB1, TG, SPECC1L, SLC6A9, BFAR, RNASE6, GMNN, ARPC1B, TMEM92, ZBTB25, STRIT1, GFY, GPKOW, DCSTAMP, ZCCHC7, RMP64, CACNG3,
RPTOR, TNFRSF11A, SLC38A5, RDH11, RAB44, RUBCNL, FRAT1, GJD4, TBC1D1, CLDN10, NFKBIZ, CCDC77, SLC25A52, ABCD4, KDM5A, BUB1B, MRPS9, PTGER3, RAG2, CLCN3, SUMF2, ADCY10, DSTYK, SPTLC3, SNX1,
ZNF207, CIAO2A, EVA1A, WDR33, IL13, RETN, CTNNA2, MALT1, ARL4D, PDIA2, OR52N1, ABCG8, F2R, ITGAV, NUP107, FBXO34, REEP4, SGPP2, PRKRIP1, PKHD1, GIPC3, BLTP2, OR4D5, TP53TG5, PHYHIPL,
MTLN, FIS1, CASP2, ZNF280B, SAA4, TSSK4, WASHC2C, MORC2, DCLRE1B, PHF14, COXFA4, TBK1, MMP8, CC2D2A, ZIC3, HOXC12, CNNM3, ZNF112, SNAP25, H1-6, TRIML1, BNIP3L, NAA60, HSPA5, MGST3,
GMPR, TTI1, DYTN, RPRD1B, PGF, PIR, FAHD1, PXMP4, MMD2, HRH2, MLXIPL, DYDC2, TMEM140, MYOT, COMMD3, SERINC2, LRRC43, PYGM, MMP14, IL31, ZNF160, CCDC71L, KHDRBS2, F5, ATP7B,
KLHDC2, MUC17, GSTZ1, SLC35F6, SCNN1B, PSMG3, RABGGTA, PPP1R12C, GALNT1, MS4A4E, PLAUR, RDX, GGA2, PCSK1, SERPINB7, EXD1, PPA1, FXR1, ABCB5, DCAF8, ANGEL2, NXF1, DR1, SYCE3, NSMCE1,
FFAR3, RBBP8, CHORDC1, TLR5, DYNC1I1, RNASEH2C, ITGA11, CDHR4, ACOX2, CYP2J2, SLC28A1, UQCRQ, NT5C, EML2, TYRP1, ADAMTS5, LRIT3, OR10C1, PRPF38A, RGS1, FANCI, CCDC88B, AK9, ZNF169, LIPM,
ISOC2, MYO6, MEGF10, EVI2B, PCDHGB5, PBXIP1, DDX19A, CWC25, MGAM, ATRN, DARS1, DNAAF9, RTL9, CCDC70, NAT10, OSGIN2, SCN7A, FGFBP1, TMEM270, CDC42EP1, GDAP1, TP53I11, MRPL17, OSCAR, TBC1D12,
EHF, ARL14, NUP43, HBEGF, TFRC, TRHDE, OR4F6, AUTS2, MTRR, ASTE1, NEK11, SACK1D, FASTKD3, NKIRAS1, PSMA5, EFNA4, RPL15, PDE1C, MGAT4C, CCDC92B, KRTAP1-4, PACRG, GPR119, CTNS, BAG2,
UBE4A, ADAT2, LUM, BRMS1L, CCT8, ISG20, TNFRSF13C, DEFB103B, PEX3, CCNG2, ZFR2, ZNRF1, PSMD6, ATIC, TIGIT, FAM117B, SNX15, NLRX1, INTS2, SPINK14, MAD1L1, DCTD, NUDT1, SPICE1, IKBKB,
RYR1, SEPHS1, PWWP3B, MTCH2, EFCAB14, LYN, INTS10, SNX33, IGFALS, PSMD4, PHC1, LCP2, DDX27, GPR75-ASB3, TCL1A, CCDC146, GPR75, VPS4A, MTMR1, STK24, NHLH1, MYH6, MYO5C, POLR3K, ITPKB,
AMELX, PCGF2, RNPC3, FABP2, LUC7L2, ATG13, DDX42, HEATR9, CUL5, CCDC47, SFT2D1, CATSPERE, PSMB7, COX5A, COX5B, ANAPC5, AGER, MCAT, PHGDH, B4GALT5, TIMP4, PAQR3, STARD5, FEM1C, TCEAL7,
ZFYVE27, NMNAT2, AP2S1, BNIP1, DDX49, RPS15, LRP12, PATL2, PLAC8, CLRN3, GNA14, GABRE, PDGFRL, MTURN, GPR107, RPS6KA2, ALDH7A1, LYRM7, APCS, TRIM68, UBTFL1, SMC5, TNFRSF11B, MARCHF1, KMT5C,
CFAP119, TERB2, HLA-DMB, ALG3, KLHL15, DHRS11, CUZD1, RPL6, ZNF628, INTS1, PPP1R18, CCDC117, PCDHB14, CYB561A3, FBXW10, EEF1AKMT4, CFH, CDC42EP5, FBF1, CTSW, IER3IP1, TSLP, LMNA, PDCL2, JMJD7,
LMTK2, GTF3A, ZNF217, PSMA7, CFAP57, TRDN, EBNA1BP2, OR4K2, LRRD1, LYRM2, GUCA1B, IL31RA, MIB1, SLC12A6, TOPBP1, CCR5, ALDH9A1, OBI1, TMT1A, CPEB4, IFT81, KLHDC3, WFDC8, SERPINB13, OPRK1,
TSACC, TAS2R41, RBX1, VWC2L, DPYSL4, RNF138, GADL1, CCT3, TNIP1, HGD, SERP1, ECT2L, FAM170A, GGT6, TELO2, IDO2, CCR1, PACSIN2, MCMDC2, ARL8B, ZG16B, NDUFB10, BMP10, CFAP126, VSNL1,
PINX1, NOSIP, AQP2, CTNNA1, WFDC10A, ZNF292, RBM12B, EIF3K, GNB5, AP3S2, ZC2HC1B, PMCH, TMEM143, KLHL24, NEB, SCAF1, IFT74, ATP13A4, PRRG4, PRRG2, ARL8A, LSM3, NR1D1, SOSTDC1, YWHAE,
DCTN5, TMED7, CCAR2, CLDN25, SSUH2, LY6G5C, METTL14, PRDM14, HBZ, ADAD2, CASP8, PRSS41, PRELP, PALB2, MLLT10, ATP6V1B2, SUMO2, LACTB2, LECT2, C3, CEBPZOS, BLM, ATCAY, LAMB3, SCN1A,
PDGFC, FDFT1, BCL2L2, TMED9, MANSC1, HSPB9, XIAP, SYS1, DNAJB7, DMWD, TMC3, GPLD1, RCSD1, TES, MAPRE2, LY86, ZRANB3, TSSC4, SMCHD1, TOM1, GOLM1, SEPTIN14, ITGAX, SPATA17, NIT1,
BRDT, PCIF1, TMX2, GNB3, CLN8, MYOZ3, RHOG, ARHGEF26, ZNF239, GIMAP1, RRAD, WDR37, TVP23A, IL6, PDE1A, ARPC2, KAT6B, ASB4, STMN3, USP4, ZNF76, LYPD3, AP1S1, ABT1, OR6C74,
SP5, MDFIC, KRT20, SLC5A9, TMPRSS11F, MTCL3, PLCXD2, CYP2F1, FCGR2C, LRRCC1, ASIC5, ZNF445, FBL, PDHA1, HOXA9, PRKCSH, MAP3K15, ZNF366, CNBD1, NNMT, DPPA2, NISCH, KCNE5, MILR1, TREM2,
SDR16C5, ODAD3, CNRIP1, ZNF655, GRIA4, CEL, SOD3, VANGL1, KRT9, TIMP3, PPP1R3B, PSEN2, HMG20B, MPL, SLC44A5, DTNA, COA4, RNF103-CHMP3, RPLP1, RUNDC3A, EHD2, CXXC1, SPOPL, ARHGEF5, MIER1,
S1PR3, CDK6, SNRK, TLR1, ZNF770, CNOT3, RASAL1, DNAI4, ABI2, POU4F2, YWHAB, ITGB6, IFRD1, IL10, HMGCS2, STK38L, ATP6V0C, IGDCC3, UEVLD, EMC4, CD164L2, CPT1A, RTN2, TPBG, PRODH2,
ISG20L2, PRPF39, LDHAL6B, CXCL17, OR6K6, LZTS1, CSGALNACT2, JPT2, ITGAD, FECH, WDR11, EMB, C1QBP, CSRNP3, SUCNR1, ABTB2, POLR3E, RGS11, CDR2L, CSF2RB, NAIF1, MYF6, DEFB110, KCNJ15, IL10RA,
CHRDL1, ZBBX, LKAAEAR1, KRTAP13-2, HOXB4, SPAG8, RPH3A, HIPK4, S100A6, HBS1L, CCT2, TFPI2, KCNJ6, CELF2, ZDHHC18, ZSWIM5, CS, FIBP, ZBTB20, CYCS, COMMD1, FMO1, FREY1, FAM236B, RFPL4AL1,
JARID2, SYNGR4, MORN4, SUPT4H1, VRTN, NBAS, ENTPD3, CNTLN, VHL, GLYATL3, TAF7, NCAPG, CASK, DHRS3, NKD1, STAP1, ASPSCR1, GNAT2, DIRAS2, C1GALT1C1, QRFPR, SCN2A, CSRP1, PIGN, IL36A,
CBLN2, GPATCH1, HSH2D, TTK, TEDDM1, UBE2L5, SMIM39, OIP5, SLC17A2, RAPGEF6, MSRA, DNAJC12, UBL5, SYPL1, CGRRF1, TMEM102, SARNP, PTPN4, EEF1B2, KCNU1, SESTD1, SUSD6, CXCL3, GPR22, UCN3,
OR4K5, SLC25A44, SMARCAL1, FGD3, ZCCHC4, NUSAP1, NDUFS1, PTPRD, SH2B1, GCG, FMO3, PDE4D, PLPPR1, FHIP2B, HAGH, KRT34, LGMN, LSM6, TMEM242, EPHA5, TTC21B, HDGF, PATL1, CLEC18C, APBB1IP,
F2RL2, NAALADL2, RFX8, OR52L1, SMOX, VAC14, NXF3, MYLK, KRT71, JKAMP, GNAT1, ALOX15, KLF17, IDH3A, OR2AT4, OR6K3, DERA, FAIM, SIM1, ADPRHL1, PLPBP, CCN4, DNAI3, SYT4, SYT7,
NKAIN2, TRAK2, KDM2B, TRAPPC2, ZNF428, NUPR1, LHFPL1, PTGES2, DNAJC17, TFB2M, GTF2F1, ACBD7, CHAC2, ZWINT, RPRM, FZD6, STRADB, RBP7, PLA2G15, B3GNT3, SMC1A, ELK4, NDUFA2, CA1, KIAA0408,
PML, PEX19, ATXN3, LASP1, SLC6A5, CLDN7, PPP1R42, RHOBTB2, OR7C2, CSDE1, LRIT1, HAPLN2, NHLRC3, CATSPERB, GIPC1, MIURF, COPS8, MRPL15, EME1, EVA1C, CYP19A1, TRMT10A, DHRS9, APPBP2, DUSP29

Set: Mecom
MDS1 and EVI1 complex locus. The protein encoded by this gene is a transcriptional regulator and oncoprotein that may be involved in hematopoiesis, apoptosis, development, and cell differentiation and proliferation. The encoded protein can interact with CTBP1, SMAD3, CREBBP, KAT2B, MAPK8, and MAPK9. This gene can undergo translocation with the AML1 gene, resulting in overexpression of this gene and the onset of leukemia. Several transcript variants encoding a few different isoforms have been found for this gene. [provided by RefSeq, Mar 2011] (NCBI Entrez Gene Database, 2122)
Link: https://ncbi.nlm.nih.gov/gene/14013
